spiracular opening
Drosophila melanogaster, Alliance of Genome Resources curated wild-type expression

Opening of the embryonic/larval posterior spiracles spiracular chamber to the exterior.

Identifier: FBbt:00000428
Synonyms: spiracular cleft; spiracular orifice; spiracular slit; spiracular stigma
Parent terms: is a anatomical space; part of spiracular plate

Genes expressed here (1):
- Oct-TyrR (Octopamine-Tyramine receptor): (third instar larval stage, in situ reporter) PMID:25743690
